# Endolysosome (GO:0036019)

Organism: Homo sapiens
Source: Enrichr library GO Cellular Component 2026
Set type: genes annotated to a Gene Ontology cellular component
Resource: http://www.geneontology.org/

Genes (33):
ABCB6, CTSL, CTSS, TLR3, CTSK, AP2A1, TPCN1, AP2S1, RASEF, LGMN, TLR7, RUFY4, LDLR, CLTA, ATG16L1, RAP2A, DOP1A, SLC15A4, PCSK9, TASL, CTSB, RNF167, CLTC, PRKCD, AP2B1,
TLR8, MON2, RUFY3, AP2A2, AP2M1, TPCN2, SMPD1, TLR9
